Gene list: Solitary pulmonary nodule
Species: Homo sapiens
Database: Enrichr library PheWeb 2019
Set type: genes mapped to variants associated with a trait
Resource: http://pheweb.sph.umich.edu/

Genes (30):
ACTG2, ARL15, BMP10, BRINP3, C6orf118, C9orf72, CACNA1E, CASP16P, CCDC15, CCNC, DMD, DMRT2, ERCC3, FANCE, GKN2, HEPACAM, MAP3K2, RAB6B, RGS18, SATL1, SGO1, SLC10A2, SLC37A2, SNX16, STING1,
TNKS, TRAM1L1, WDR1, ZNF679, ZNF804A
